Organism: Caenorhabditis elegans
Source: WormBase anatomy annotations

Genes expressed here (6):
- elt-6 (Transcription factor elt-6): WBPaper00004833
- nhr-2 (Nuclear hormone receptor family member nhr-2): WBPaper00040986 | uncertain, WBPaper00002779
- ref-1 (Regulator of fusion ref-1): WBPaper00040986; WBPaper00027000
- pes-1 (Forkhead box protein pes-1): WBPaper00040986; WBPaper00001926
- egl-18 (Putative transcription factor egl-18): WBPaper00004833
- hcp-3 (Histone H3-like centromeric protein hcp-3): uncertain, WBPaper00005281

Genes expressed here: WBPaper00040986 (11):
- aptf-4 (Transcription factor aptf-4)
- B0310.2 (C2H2-type domain-containing protein;Putative zinc finger protein B0310.2)
- F38C2.7 (C3H1-type domain-containing protein)
- his-72 (Histone H3.3 type 2)
- hlh-26 (Helix-loop-helix protein 26)
- hmg-11 (HMG)
- lsy-27 (Zinc finger protein lsy-27)
- pha-4 (Defective pharyngeal development protein 4)
- sdz-28 (BTB domain-containing protein)
- tbx-11 (Putative T-box protein 11)
- tbx-38 (T-box protein 38)

Structure: ABaraap
embryonic cell
Identifier: WBbt:0006272
Parent terms: is a embryonic cell
